K562 HAEMATOPOIETIC AND LYMPHOID TISSUE TenPx25
Homo sapiens, Enrichr library CCLE Proteomics 2020

Set type: proteins with high abundance in a cell line or tissue by mass spectrometry
Resource: https://portals.broadinstitute.org/ccle

Genes (895):
AAMDC, ABCA7, ABCE1, ABL1, ACACA, ACAP3, ACSM3, ACSS2, ACTR1B, ACY1, ADAMTSL4, ADH5, ADIPOR2, AFMID, AGPAT1, AIF1, AK2, AKAP19, ALDH1A2, ALDOC, ALOX5, ALX4, AMPD3, ANAPC4, ANAPC5,
ANAPC7, ANK1, ANKMY2, ANKRD27, ANKRD36C, ANKS6, ANO10, ANXA1, AP4S1, AP5B1, API5, APOA1, APOA4, APOBEC3A, APOBEC3D, APOBR, APOC1, APOOL, ARHGAP19, ARHGAP6, ARHGAP9, ARID3A, ARID3B, ARL15, ARL8B,
ASAP3, ATF3, ATF7IP2, ATG4A, ATG4C, ATG7, ATP10D, ATP11B, ATP23, ATP2A3, B3GNT2, BCL2L1, BHLHE40, BLM, BLOC1S6, BLTP3A, BLVRA, BLVRB, BMP2K, BORA, BRAP, BRD10, BTK, BYSL, C11orf96,
C22orf39, C2CD2L, C4BPA, C4orf33, C5, C8orf76, CA1, CA8, CALB1, CAND2, CARD9, CARM1, CASP10, CASP6, CASP9, CAVIN2, CBS, CCDC28A, CCDC28B, CCDC69, CCDC71L, CCHCR1, CCNA1, CCNA2, CCNB1,
CCNB2, CCNDBP1, CCNY, CD53, CD84, CD96, CDAN1, CDC16, CDC23, CDC42BPA, CDC45, CDIN1, CDK1, CDKN1C, CDKN2B, CENPW, CEP104, CEP120, CEP57L1, CFAP20, CFLAR, CHPT1, CHRD, CHST11, CHTF8,
CIAO2A, CIAO3, CISD1, CISD2, CKAP5, CLASP2, CLIC1, CLIC2, CLIC6, CMBL, CMIP, CMTR1, CNOT1, CNOT10, CNOT11, COASY, COL15A1, COL23A1, COMT, COPG2, COPZ1, CPAP, CPTP, CRKL, CRPPA,
CSAD, CT45A5, CT47A1, CTAG2, CTH, CTPS2, CTU1, CTU2, CUL5, CUL7, CXorf49, CYB5R2, CYC1, CYCS, CYRIA, DAPL1, DAPP1, DARS1, DBF4, DCAF17, DCAKD, DCP2, DDI2, DDIT4, DEF6,
DENND4B, DENND5A, DEPDC1B, DFFB, DGKZ, DHRS11, DIAPH1, DKC1, DLK1, DMTF1, DNA2, DNAJC11, DNAJC19, DNAJC6, DNMT3B, DOCK11, DOCK8, DOK2, DONSON, DRAM2, DTNBP1, DTWD1, DUS4L, DUSP19, DUSP9,
DXO, DYNLL1, DYRK1A, E2F2, E2F7, E2F8, E4F1, EDARADD, EDNRB, EEF1E1, EEIG2, EIF2B1, ELAPOR2, ELFN1, ELP1, ELP2, ELP3, ELP4, ELP6, EML3, EML6, ENKD1, ENPP3, EP400P1, EPB41,
EPHX2, EPRS1, EPS15, ESRRB, EXO1, EXOC1, EXOC2, EXOC3, EXOC3L2, EXOC4, EXOC6, FAAP24, FADD, FADS1, FAF1, FAHD2B, FAM114A2, FAM117A, FAN1, FANCL, FASTKD1, FBXO5, FBXO6, FBXW2, FCER1G,
FCGR2A, FCHO1, FDXR, FEN1, FERMT3, FGF13, FGFR4, FHL3, FHOD1, FLOT1, FLOT2, FLYWCH1, FN3K, FNDC1, FPGT, FUOM, FYB1, FYTTD1, FZD4, GAGE3, GAGE7, GALC, GALE, GANC, GART,
GATA1, GATA2, GBP5, GCH1, GHITM, GIPC3, GMPR, GMPS, GNB1L, GPAT4, GPBP1L1, GPN1, GPN2, GPR39, GRAP2, GRK6, GTF2IRD2B, GTPBP2, GTSF1, GUCD1, GYPC, H1-10, H1-2, H1-3, H3-3A,
H3C15, HAT1, HBA1, HBE1, HBG1, HBQ1, HBZ, HDAC10, HDAC6, HEMGN, HERC1, HEXD, HGH1, HHEX, HIC2, HIRA, HLCS, HMBS, HMGN2, HMGN4, HNRNPLL, HOMEZ, HOXB4, HOXB9, HOXC4,
HP, HPS1, HRC, HROB, HSDL1, HSH2D, HSPA1A, HUS1, HVCN1, IARS1, IER3IP1, IL36G, ILRUN, IMMP2L, INHBE, INTS6L, IPO11, IQCB1, ISL2, ISOC1, ITGA2B, ITIH4, ITPKA, JAK2, JMJD4,
KATNAL2, KATNBL1, KDM3B, KDM8, KHK, KIAA0513, KIF2A, KIF2C, KIF5A, KIFC1, KLHL15, KLHL36, KMT5C, KPTN, KRABD3, KSR1, KSR2, KYAT3, LARP1, LARS1, LARS2, LCP2, LDB1, LDLRAP1, LIAS,
LIN28A, LIN28B, LMBR1, LRRC4B, LSM11, LSM2, LTBP4, LTV1, LYAR, LYPLAL1, LZIC, MAD2L1, MAD2L1BP, MAEA, MAGEA2, MAGEA9, MAGEB1, MAGEC1, MAGEC2, MAP2K5, MAP3K4, MAPDA, MAPK1, MAPK11, MAPK14,
MAPK6, MAPK8, MAPRE3, MARK4, MARS1, MAST4, MCM5, MEIS2, METTL6, MICALL2, MIEF2, MINDY3, MINDY4, MIS12, MKRN2, MKRN3, MLX, MLXIP, MNX1, MOB1B, MON1B, MORC3, MOV10, MPC1, MPC2,
MPP1, MPPE1, MRPS14, MRPS26, MT-CO2, MT-ND1, MT-ND4, MTA2, MTERF2, MTHFR, MTMR14, MTOR, MTRFR, MVD, MYL4, MYO18B, MYO1F, NAA11, NAA15, NAA38, NAGS, NANS, NARF, NBEAL2, NCDN,
NCKIPSD, NDC80, NDUFB3, NDUFB5, NDUFB6, NDUFB8, NDUFC2, NDUFS7, NEBL, NECAP2, NEDD4, NFE2, NGLY1, NISCH, NKX2-2, NLRP1, NMD3, NME6, NMNAT3, NMT1, NMT2, NOB1, NOG, NOSTRIN, NQO2,
NRDC, NSUN7, NUB1, NUDT18, NUF2, NUP210, NXF2, OARD1, OGFOD2, OIP5, OPLAH, ORC1, ORC2, ORMDL3, OSBPL7, OXNAD1, OXSR1, PAEP, PAGE5, PAN2, PANK4, PAOX, PAQR3, PARG, PCDH10,
PCED1B, PCSK9, PCTP, PCYOX1L, PDCD6IP, PER3, PEX7, PFKFB2, PFKFB4, PGAP3, PGPEP1, PHF19, PHKA2, PI4KAP2, PICALM, PIGA, PIK3CB, PIK3CG, PIM1, PITHD1, PKMYT1, PLCD1, PLD1, PLG, PLK1,
PLXNA1, PNMA8A, PNO1, POLG, POLG2, POLR3A, POLR3B, POLR3E, POMP, PPIG, PPIL2, PPIP5K2, PPM1E, PPM1F, PPP1R14A, PPP1R26, PPP1R35, PPP2R5A, PPP4R3B, PPWD1, PRAME, PRC1, PRDM8, PRDX6, PRF1,
PRG2, PRIMPOL, PRKAG1, PRKCB, PRKCG, PRKCQ, PRKX, PRMT2, PRMT5, PRMT7, PRPF39, PRSS1, PRSS21, PSD4, PSMB2, PSMD12, PSMD3, PSMD5, PSMD8, PSMG1, PSMG2, PSMG4, PSRC1, PTBP3, PTCD2,
PTP4A1, PTP4A2, PTP4A3, PTPDC1, PTPRC, PUS10, PYCARD, QPCTL, R3HDM4, RAB24, RAB27A, RAB31, RAB3GAP1, RAB3GAP2, RAB3IL1, RAB40C, RAB4B, RABL6, RAD50, RAD51B, RAD51D, RAD9A, RANBP1, RAP1GAP, RASSF1,
RASSF5, REEP6, RENBP, RFC5, RFESD, RFK, RGPD2, RHAG, RHOG, RHOH, RHPN1, RILP, RILPL2, RINL, RIOK2, RNASE1, RNASEL, RNF141, RNF5, RO60, ROR2, RPAP1, RPL10A, RPL13, RPL14,
RPL18A, RPL22, RPL24, RPL28, RPL35A, RPL36, RPL7A, RPS11, RPS13, RPS19, RPS6KA1, RPS6KA2, RPS6KB1, RPS6KB2, RPS9, RPTOR, RUSC1, SACK1A, SACM1L, SAGE1, SAMSN1, SARS1, SCFD2, SCMH1, SCN3A,
SCNN1B, SDHA, SDHC, SDHD, SDSL, SEC24C, SELENOH, SEMA6B, SEPSECS, SERPINB6, SERPINB9, SERPINF2, SESN2, SFXN1, SGO1, SH3BGR, SH3BP5, SH3GL3, SIDT2, SKA1, SKAP2, SLC15A1, SLC19A2, SLC25A1, SLC25A14,
SLC25A21, SLC25A40, SLC25A42, SLC27A2, SLC30A9, SLC35B4, SLC39A3, SLC43A1, SLC43A3, SLC6A8, SMARCD2, SMUG1, SMYD1, SNAP29, SNAP91, SNCB, SNCG, SND1, SNRNP35, SNX10, SOCS2, SOS2, SP6, SPAG5, SPC24,
SPC25, SPI1, SPRR2D, SPRTN, SPTA1, SPTB, SRSF3, SSB, SSX1, SSX2, SSX2IP, ST3GAL2, ST7, STARD4, STAT2, STAT5A, STAT5B, STIL, STING1, STK11, STON2, STRADA, STRIP2, STX4, STXBP2,
STXBP5, STXBP5L, SULT1A1, SUPV3L1, SWI5, TAF4B, TAFAZZIN, TAL1, TALDO1, TAMM41, TANGO2, TBC1D14, TBC1D24, TBPL1, TBX15, TCAF2, TCHH, TCP1, TEC, TELO2, TENT2, TENT4A, TESMIN, TFAM, TFCP2,
TFR2, TGDS, TGFBR3, THOC1, THOC5, THUMPD1, THUMPD3, TK1, TLCD1, TLCD4, TLK1, TM6SF1, TMC7, TMEM14C, TMEM176B, TMEM214, TMEM41A, TMPPE, TMUB1, TNFRSF8, TNIK, TNNI3K, TNPO3, TOMM40L, TOP1MT,
TOP2A, TOP3B, TOR2A, TP53RK, TPMT, TRAFD1, TRAPPC1, TRAPPC11, TRAPPC12, TRAPPC14, TRAPPC3, TRAPPC4, TRAPPC6A, TRDMT1, TRIB3, TRIM39, TRIM4, TRIM62, TRIM68, TRIT1, TRMO, TRMT2A, TRMT2B, TROAP, TSNARE1,
TTC27, TTI1, TTI2, TUBD1, TXNIP, TYK2, U2SURP, UBA2, UBAC1, UBALD2, UBE2L3, UBE4B, UBL4A, UBR3, UBR4, UNC13D, UPF2, UQCC1, UROD, UROS, USO1, USP15, USP24, USP27X, USP38,
USP48, USP51, USP8, UTP11, VAPA, VASP, VAV1, VCX3B, VPS11, VPS16, VPS18, VPS26A, VPS29, VPS33A, VPS33B, VPS35, VPS39, VPS41, VPS54, VPS9D1, VRK1, VSIR, VWDE, WASH6P, WHRN,
WIPF3, WNK4, WT1, XPC, XPO1, XPO5, XPO7, XPOT, YARS1, YDJC, YOD1, YTHDC2, ZBTB34, ZBTB39, ZBTB46, ZBTB48, ZDHHC14, ZFC3H1, ZFPM1, ZKSCAN3, ZNF16, ZNF184, ZNF213, ZNF239, ZNF274,
ZNF275, ZNF394, ZNF418, ZNF445, ZNF526, ZNF574, ZNF587, ZNF587B, ZNF595, ZNF627, ZNF669, ZNF691, ZNF697, ZNF701, ZNF710, ZNF74, ZNF841, ZNF888, ZNF92, ZW10
